Organism: Caenorhabditis elegans
Source: WormBase anatomy annotations

Genes expressed here (6):
- egl-18 (Putative transcription factor egl-18): WBPaper00004833
- elt-6 (Transcription factor elt-6): WBPaper00004833
- fkh-4 (Forkhead box protein fkh-4): WBPaper00040986
- hcp-3 (Histone H3-like centromeric protein hcp-3): uncertain, WBPaper00005281
- myrf-2 (Myelin regulatory factor homolog 2, N-terminal): WBPaper00040986
- sup-37 (C2H2-type domain-containing protein): WBPaper00040986

Structure: ABaraaaaap
embryonic cell
Identifier: WBbt:0006558
Parent terms: is a embryonic cell
